PMC3118263__F4
Homo sapiens, Harmonizome dataset PFOCR Pathway Figure Associations 2023

Pathway analysis links the differentially expressed gene signatures of the MED29 transduced Hs 700T and MIAPaCa-2 cells to a cellular network involved in cell cycle, cancer, and genetic disorder (Pathway Figure Optical Character Recognition, )

Study: PMC3118263
Link: https://pfocr.wikipathways.org/figures/PMC3118263__F4.html
Set type: pathway

Genes (16):
- LGALS8 (galectin 8)
- AURKA (aurora kinase A)
- PTPRK (protein tyrosine phosphatase receptor type K)
- AURKAIP1 (aurora kinase A interacting protein 1)
- BUB1 (BUB1 mitotic checkpoint serine/threonine kinase)
- CENPA (centromere protein A)
- HJURP (Holliday junction recognition protein)
- PTTG1 (PTTG1 regulator of sister chromatid separation, securin)
- NDFIP2 (Nedd4 family interacting protein 2)
- AURKB (aurora kinase B)
- CDCA8 (cell division cycle associated 8)
- CCNB2 (cyclin B2)
- FOXM1 (forkhead box M1)
- HMMR (hyaluronan mediated motility receptor)
- CDC25C (cell division cycle 25C)
- TPX2 (TPX2 microtubule nucleation factor)
